Organism: Homo sapiens
Source: TransmiR v3, ChIP-seq

Level 1: binding at a predicted promoter (1):
- hsa-mir-12136

Level 2: binding at a promoter supported by high-throughput data (3):
hsa-mir-4485, hsa-mir-4676, hsa-mir-6805

Transcription factor: TAF2 (TATA-box binding protein associated factor 2)
